Organism: Caenorhabditis elegans
Source: Gene Ontology annotations
Aspect: molecular function
Evidence codes: IEA electronic annotation

Genes annotated directly (2):
- acer-1 (Acetyl-CoA hydrolase): enables, IEA
- ZK1320.9 (Acetyl-CoA hydrolase): enables, IEA

GO term: acetate CoA-transferase activity
Catalysis of the reaction: an acyl-CoA + acetate = a carboxylate + acetyl-CoA.
Identifier: GO:0008775
Parent terms: is a CoA-transferase activity
